Organism: Homo sapiens
Source: Enrichr library PFOCR Pathways 2023
Set type: genes read from a pathway figure of a published paper
Resource: https://pfocr.wikipathways.org/

Genes (29):
- FH (fumarate hydratase)
- FLCN (folliculin)
- FLNB (filamin B)
- HIF1A (hypoxia inducible factor 1 subunit alpha)
- IDH2 (isocitrate dehydrogenase (NADP(+)) 2)
- KRAS (KRas proto-oncogene, GTPase)
- MET (MET proto-oncogene, receptor tyrosine kinase)
- MITF (melanocyte inducing transcription factor)
- PDHA2 (pyruvate dehydrogenase E1 subunit alpha 2)
- PDHB (pyruvate dehydrogenase E1 subunit beta)
- PDHX (pyruvate dehydrogenase complex component X)
- PRCC (proline rich mitotic checkpoint control factor)
- PRKAA1 (protein kinase AMP-activated catalytic subunit alpha 1)
- PRKAA2 (protein kinase AMP-activated catalytic subunit alpha 2)
- PRKAB1 (protein kinase AMP-activated non-catalytic subunit beta 1)
- PRKAB2 (protein kinase AMP-activated non-catalytic subunit beta 2)
- PRKAG1 (protein kinase AMP-activated non-catalytic subunit gamma 1)
- PRKAG2 (protein kinase AMP-activated non-catalytic subunit gamma 2)
- PRKAG3 (protein kinase AMP-activated non-catalytic subunit gamma 3)
- PTEN (phosphatase and tensin homolog)
- RHEB (Ras homolog, mTORC1 binding)
- SDHB (succinate dehydrogenase complex iron sulfur subunit B)
- SDHC (succinate dehydrogenase complex subunit C)
- SDHD (succinate dehydrogenase complex subunit D)
- TFE3 (transcription factor binding to IGHM enhancer 3)
- TFEB (transcription factor EB)
- TSC1 (TSC complex subunit 1)
- TSC2 (TSC complex subunit 2)
- VHL (von Hippel-Lindau tumor suppressor)

Gene list: PMC4489427 F6
Study: PMC4489427
